Organism: Homo sapiens
Source: DisGeNET, all sources
Class: Anatomical Abnormality

Score below 0.1, mostly text-mined (6):
- SOX9 (SRY-box transcription factor 9)
- BMP4 (bone morphogenetic protein 4)
- PTPN11 (protein tyrosine phosphatase non-receptor type 11)
- RYR1 (ryanodine receptor 1)
- SRA1 (steroid receptor RNA activator 1)
- ADGRG6 (adhesion G protein-coupled receptor G6)

Disease: Skeletal malformation
UMLS: C0795693
